microRNA set: muscle cell cellular homeostasis (GO:0046716)
Species: Mus musculus
Database: miEAA, GO Annotations indirect mature

microRNAs (111):
- mmu-miR-340-5p
- mmu-miR-17-5p
- mmu-miR-804
- mmu-miR-125b-1-3p
- mmu-miR-7b-5p
- mmu-miR-324-3p
- mmu-miR-30e-5p
- mmu-miR-3064-5p
- mmu-miR-5101
- mmu-miR-3074-2-3p
- mmu-miR-741-3p
- mmu-miR-706
- mmu-miR-150-5p
- mmu-miR-329-3p
- mmu-miR-210-3p
- mmu-miR-181b-5p
- mmu-miR-541-5p
- mmu-miR-1199-5p
- mmu-miR-546
- mmu-miR-3064-3p
- mmu-miR-31-5p
- mmu-miR-466i-5p
- mmu-miR-466a-3p
- mmu-miR-5135
- mmu-miR-20b-5p
- mmu-miR-17-3p
- mmu-miR-3473c
- mmu-miR-155-5p
- mmu-miR-758-3p
- mmu-miR-448-5p
- mmu-miR-143-5p
- mmu-miR-98-5p
- mmu-miR-669m-5p
- mmu-miR-466j
- mmu-miR-466n-5p
- mmu-miR-133a-3p
- mmu-miR-467g
- mmu-miR-142a-3p
- mmu-miR-669f-3p
- mmu-miR-466n-3p
- mmu-miR-466d-3p
- mmu-miR-410-5p
- mmu-miR-466h-5p
- mmu-miR-223-3p
- mmu-miR-144-3p
- mmu-miR-3109-3p
- mmu-miR-665-3p
- mmu-miR-466d-5p
- mmu-miR-3475-3p
- mmu-miR-3087-3p
- mmu-miR-106a-5p
- mmu-miR-362-5p
- mmu-let-7b-5p
- mmu-miR-3085-3p
- mmu-miR-130b-3p
- mmu-miR-466e-5p
- mmu-miR-139-5p
- mmu-miR-1195
- mmu-miR-203-3p
- mmu-miR-101a-3p
- mmu-miR-466f
- mmu-miR-339-5p
- mmu-miR-362-3p
- mmu-miR-1971
- mmu-miR-194-5p
- mmu-miR-1a-3p
- mmu-miR-122-5p
- mmu-miR-1981-5p
- mmu-miR-466m-5p
- mmu-miR-1896
- mmu-miR-466k
- mmu-miR-5133
- mmu-miR-297b-3p
- mmu-miR-493-3p
- mmu-miR-3113-5p
- mmu-miR-124-3p
- mmu-miR-669m-3p
- mmu-miR-107-3p
- mmu-miR-3089-5p
- mmu-miR-145a-5p
- mmu-miR-136-5p
- mmu-miR-3470b
- mmu-miR-3075-5p
- mmu-miR-199a-5p
- mmu-miR-24-3p
- mmu-miR-3065-5p
- mmu-miR-3086-3p
- mmu-miR-466e-3p
- mmu-miR-29b-2-5p
- mmu-miR-297a-5p
- mmu-let-7i-5p
- mmu-miR-34b-5p
- mmu-miR-5114
- mmu-miR-101b-3p
- mmu-miR-466l-5p
- mmu-miR-26a-5p
- mmu-miR-129-5p
- mmu-miR-466p-5p
- mmu-miR-3961
- mmu-miR-10b-5p
- mmu-miR-1187
- mmu-miR-146a-5p
- mmu-miR-301b-3p
- mmu-miR-425-5p
- mmu-miR-15a-5p
- mmu-miR-590-3p
- mmu-miR-466a-5p
- mmu-miR-466i-3p
- mmu-miR-3106-5p
- mmu-miR-10a-5p
- mmu-miR-19b-3p
